Organism: Mus musculus
Source: Gene Ontology annotations
Aspect: molecular function
Evidence codes: IBA biological aspect of ancestor; IDA direct assay; IEA electronic annotation; IGI genetic interaction; IMP mutant phenotype; ISO sequence orthology; ISS sequence or structural similarity

Genes annotated directly (31):
- Stbd1 (starch binding domain 1): enables, IDA (part of glycophagy; part of substrate localization to autophagosome; has input glycogen; directly positively regulates protein-membrane adaptor activity) PMID:20810658; IMP (part of substrate localization to autophagosome; has input glycogen) PMID:27358407; IBA
- Lrp1 (low density lipoprotein receptor-related protein 1): enables, IMP (has input App; occurs in hypothalamus; occurs in neuron; part of amyloid-beta clearance by cellular catabolic process) PMID:21289173; IBA; IEA; ISO
- Mia2 (MIA SH3 domain ER export factor 2): enables, ISS; ISO
- Sdc1 (syndecan 1): enables, IMP (part of receptor-mediated endocytosis; occurs in plasma membrane) PMID:24788042
- Cd36 (CD36 molecule): enables, IMP (has input fatty acid) PMID:38198890; ISO
- Igf2r: enables, IEA; ISO
- Marco: enables, ISO; IEA
- Sorl1: enables, ISS (has input UniProtKB:O75462); IEA; ISO
- Lman1 (lectin, mannose-binding, 1): enables, IEA; ISO
- Tm9sf4 (transmembrane 9 superfamily member 4): enables, IEA
- M6pr: enables, IEA; ISO
- Msr1: enables, IGI with C3, UniProtKB:P05555 (has input amyloid-beta complex; occurs in microglial cell; part of amyloid-beta clearance; has input ComplexPortal:CPX-1139) PMID:22438044
- Scarb2: enables, IMP (has input Gba1; part of regulation of carbohydrate catabolic process; part of protein targeting to lysosome) PMID:18022370; IEA; ISO
- Mrc1: enables, ISS; IEA; ISO
- Siglech (sialic acid binding Ig-like lectin H): enables, IDA (occurs in plasmacytoid dendritic cell) PMID:16397130
- Cd44 (CD44 antigen): enables, IDA PMID:1703543; IDA (part of receptor-mediated endocytosis; part of hyaluronan catabolic process) PMID:26528478; IMP (part of receptor-mediated endocytosis; part of hyaluronan catabolic process) PMID:26528478; ISO (part of hyaluronan catabolic process; occurs in membrane raft) PMID:16945930
- Dab2 (disabled 2, mitogen-responsive phosphoprotein): enables, IDA PMID:16984970; IBA; ISO
- Amn1 (antagonist of mitotic exit network 1): enables, ISO (part of cobalamin transport) PMID:14576052
- Sort1 (sortilin 1): enables, IDA (has input Slc2a4; occurs in adipocyte; part of Golgi to plasma membrane transport) PMID:15992544; IEA; ISO
- Itgam (integrin alpha M): contributes to, IMP (has input amyloid-beta complex; has input App; occurs in microglial cell; part of amyloid-beta clearance; has input amyloid-beta complex) PMID:20199584 | enables, IGI with C3, UniProtKB:P05555 (has input amyloid-beta complex; occurs in microglial cell; part of amyloid-beta clearance; has input ComplexPortal:CPX-1139) PMID:22438044
- Stab2 (stabilin 2): enables, IMP (part of receptor-mediated endocytosis; part of hyaluronan catabolic process) PMID:22371575; IEA
- Lrp1b (low density lipoprotein-related protein 1B): enables, IEA
- Cubn (cubilin): enables, ISO; IEA; ISO (part of cobalamin transport) PMID:14576052
- Surf4 (surfeit gene 4): enables, ISS; IEA; ISO
- Itgb2 (integrin beta 2): contributes to, IMP (has input amyloid-beta complex; has input App; occurs in microglial cell; part of amyloid-beta clearance; has input amyloid-beta complex) PMID:20199584
- Amn (amnionless): enables, IBA; IEA
- Cd320 (CD320 antigen): enables, IMP (part of cobalamin transport; occurs in plasma membrane) PMID:23430977; ISO
- Lyve1: enables, IDA (part of receptor-mediated endocytosis; part of hyaluronan catabolic process) PMID:11278811; IEA; ISO (part of receptor-mediated endocytosis) PMID:32736525
- Hmmr: enables, IDA (part of receptor-mediated endocytosis; part of hyaluronan catabolic process) PMID:26528478; IMP (part of receptor-mediated endocytosis; part of hyaluronan catabolic process) PMID:26528478
- Mia3 (MIA SH3 domain ER export factor 3): enables, ISS; ISO
- Nostrin (nitric oxide synthase trafficker): enables, ISO (occurs in plasma membrane) PMID:16807357

Genes annotated directly: enables, IBA (6):
- Ilrun (inflammation and lipid regulator with UBA-like and NBR1-like domains)
- Cnih2
- Cnih3
- Cnih1
- Cnih4
- Nbr1

Genes annotated directly: enables, ISO (5):
- Fpr2
- Fpr3
- Insr
- Lrp2 (low density lipoprotein receptor-related protein 2)
- Vldlr

Complexes and other annotated entities (1):
- Integrin alphaM-beta2 complex: enables, IMP (has input amyloid-beta complex; has input App; occurs in microglial cell; part of amyloid-beta clearance; has input amyloid-beta complex) PMID:20199584

Further genes annotated to more specific terms (42):
Scarf2 Apobr Tex261 Enpp1 Ildr1 Timd2 Megf11 Ssc5d Abca7 Lrp6 Abca1 Megf6 Megf10 Ssc4d Folr2 Enpp2 Atp5f1b Asgr1 Colec12 Cxcl16 Tfr2 Folr1 Dmbt1 Ackr4 Endou
Olr1 Ldlr Tfrc Scarf1 Lrp8 Cd163 Prg4 Scart1 Vtn Ackr3 Lsr Cd6 Lrp10 Scarb1 Stab1 Lgals3bp Scara5

GO term: cargo receptor activity
Binding specifically to a substance (cargo) to deliver it to a transport vesicle. Cargo receptors span membranes (for instance the plasma membrane or the endoplasmic reticulum membrane), binding simultaneously to cargo molecules and coat adaptors, to efficiently recruit the cargo molecules to nascent vesicles.
Identifier: GO:0038024
Parent terms: is a molecular_function
Child terms with annotated genes: asialoglycoprotein receptor activity (1); transferrin receptor activity (2); scavenger receptor activity (28); alpha-2 macroglobulin receptor activity (1); apolipoprotein receptor activity (2); lipoprotein particle receptor activity (16); folic acid receptor activity (2); ferritin receptor activity (2); COPII receptor activity (2)
